Organism: Mus musculus
Source: miEAA, GO Annotations indirect mature

microRNAs (36):
- mmu-miR-466n-3p
- mmu-miR-294-3p
- mmu-miR-291b-5p
- mmu-miR-541-5p
- mmu-miR-509-5p
- mmu-miR-3473d
- mmu-miR-126a-5p
- mmu-miR-129-1-3p
- mmu-miR-1896
- mmu-miR-3097-3p
- mmu-miR-297b-3p
- mmu-miR-466d-3p
- mmu-miR-302d-3p
- mmu-miR-150-5p
- mmu-miR-669m-3p
- mmu-miR-302b-3p
- mmu-miR-129-2-3p
- mmu-miR-302a-3p
- mmu-miR-466g
- mmu-miR-467f
- mmu-miR-664-3p
- mmu-miR-291a-3p
- mmu-miR-674-5p
- mmu-miR-105
- mmu-miR-3110-5p
- mmu-miR-5127
- mmu-miR-5125
- mmu-miR-3064-5p
- mmu-miR-291a-5p
- mmu-miR-295-3p
- mmu-miR-3085-3p
- mmu-miR-466l-3p
- mmu-miR-717
- mmu-miR-466a-3p
- mmu-miR-467g
- mmu-miR-466e-3p

microRNA set: histone succinylation (GO:0106077)
